Organism: Lizard
Source: singleCellBase
Tissue: Blood

Markers, PMID 32337387 (4):
CD247, CCR7, CD40LG, CD226

Cell type: T cells, Blood
Subtypes: T lymphocytes
Papers: Single Cell Sequencing Analysis of Lizard Phagocytic Cell Populations and Their Role in Tail Regeneration
